acyltransferase activity, transferring groups other than amino-acyl groups
Bos taurus, Gene Ontology annotations

Catalysis of the transfer of an acyl group, other than amino-acyl, from one compound (donor) to another (acceptor).

Identifier: GO:0016747
Synonyms: transferase activity, transferring acyl groups other than amino-acyl groups
Parent terms: is a acyltransferase activity
Child terms with annotated genes: acetyl-CoA C-acyltransferase activity (6); fatty acid synthase activity (1); 3-oxoacyl-[acyl-carrier-protein] synthase activity (2); fatty-acyl-CoA synthase activity (3); glycerol-3-phosphate O-acyltransferase activity (4); phosphatidylcholine-sterol O-acyltransferase activity (1); sterol O-acyltransferase activity (3); fatty acid elongase activity (7); carnitine O-acyltransferase activity (5); acetyltransferase activity (70); palmitoyltransferase activity (37); acylglycerol O-acyltransferase activity (19); serine O-acyltransferase activity (1); malonyltransferase activity (2); succinyltransferase activity (3); lipoyltransferase activity (1); myristoyltransferase activity (7); protein-cysteine S-acyltransferase activity (28); glucosaminyl-phosphatidylinositol O-acyltransferase activity (1); propanoyl-CoA C-acyltransferase activity (1); lipoyl(octanoyl) transferase activity (1); dihydrolipoamide branched chain acyltransferase activity (1); phospholipid:diacylglycerol acyltransferase activity (1); plasmalogen synthase activity (1); 1-alkenylglycerophosphoethanolamine O-acyltransferase activity (1); phosphatidylcholine-retinol O-acyltransferase activity (1); 1-acylglycerophosphocholine O-acyltransferase activity (9); 2-acylglycerophosphocholine O-acyltransferase activity (2); long-chain-alcohol O-fatty-acyltransferase activity (2); glycine N-benzoyltransferase activity (2); retinol O-fatty-acyltransferase activity (3); sphingosine N-acyltransferase activity (6); propionyl-CoA C2-trimethyltridecanoyltransferase activity (1); tRNA N(6)-L-threonylcarbamoyladenine synthase activity (2); protein propionyltransferase activity (2); lysophospholipid acyltransferase activity (17); phenylacetyl-coenzyme A:glycine N-acyltransferase activity (1); peptide N-succinyltransferase activity (1); peptide 2-hydroxyisobutyryltransferase activity (1); peptide glutaryltransferase activity (1); 1-acylglycerophosphoethanolamine O-acyltransferase activity (2); 1-acylglycerophosphoserine O-acyltransferase activity (3); omega-hydroxyceramide transacylase activity (1); NAD-dependent protein lipoamidase activity (1); NAD-dependent protein biotinidase activity (1); peptide serotonyltransferase activity (1); peptide dopaminyltransferase activity (1); peptide noradrenalinyltransferase activity (1); peptide histaminyltransferase activity (1); peptide lactyltransferase (CoA-dependent) activity (3); dihydrolipoyllysine-residue glutaryltransferase activity (1); peptide crotonyltransferase activity (2); peptide butyryltransferase activity (2); protein N-acyltransferase activity (38); NAD-dependent protein demyristoylase activity (2); NAD-dependent protein depalmitoylase activity (2); NAD-dependent protein lysine deacylase activity (7); NAD-dependent protein decrotonylase activity (1); bis(monoacylglycero)phosphate synthase activity (1); palmitoleoyltransferase activity (1)
Aspect: molecular function
Evidence codes: IBA biological aspect of ancestor; IDA direct assay; IEA electronic annotation; ISS sequence or structural similarity

Genes annotated directly (8):
- A0A3Q1MI16: enables, IBA
- DGAT2L6 (diacylglycerol O-acyltransferase 2 like 6): enables, IEA; IBA
- GAT (glycine-N-acyltransferase-like): enables, IBA
- MBOAT7 (membrane bound O-acyltransferase domain containing 7): enables, ISS
- PLA2G15 (phospholipase A2 group XV): enables, IDA PMID:9525960; IEA; IBA
- PLA2G16 (phospholipase A2, group XVI): enables, IBA
- PLA2G4A (phospholipase A2 group IVA): enables, ISS
- PLD3 (phospholipase D family member 3): enables, ISS (has input 1-oleoyl-sn-glycerol; has input CHEBI:232394; has output (S,S)-bis-(3-oleoylglycero)-1-phosphate(1-); has output glycerol; part of positive regulation of intralumenal vesicle formation); IEA

Genes annotated directly: enables, IEA (64):
ACAA2, OSGEPL1, NAGS, SAT1, NAA40, LOC785379, KAT2A, NAA11, NAT14, ELOVL2, LCAT, ASPNAT, F1N7P3, NAT10, LOC618076, DBT, LIPT1, NAA50, OXSM, SAT2, GPAT2, AANAT, GPAT3, LOC112442710, KAT14,
GNPAT, GNPNAT1, DGAT2, LPCAT1, NAA10, LPCAT4, SCP2, LOC112441481, ACAT1, NAT9, LRAT, LOC407226, OACYL, ACAT2, LOC509658, AWAT1, ELP3, DGAT1, MBOAT4, PLD4, PLAAT1, ELOVL6, LOC614494, LOC104974345, NAA20,
ACAA1, MOGAT1, AWAT2, OSGEP, LPCAT2, SOAT1, GPAT4, SOAT2, KAT2B, NAA30, GPAM, HADHB, NAA60, GLYAT

Genes annotated directly: enables, IBA; IEA (4):
GLYATL2 GLYATL3 LOC518623 PNPLA1

Further genes annotated to more specific terms (128):
- ZDHHC7 (zinc finger DHHC-type palmitoyltransferase 7)
- ACSM3 (acyl-CoA synthetase medium chain family member 3)
- F1MVC6
- HGSNAT (heparan-alpha-glucosaminide N-acetyltransferase)
- PRDX6 (peroxiredoxin 6)
- KAT6A (lysine acetyltransferase 6A)
- MBOAT2 (membrane bound O-acyltransferase domain containing 2)
- TMEM68 (transmembrane protein 68)
- SIRT2 (sirtuin 2)
- HHAT (hedgehog acyltransferase)
- ZDHHC22 (zinc finger DHHC-type palmitoyltransferase 22)
- ZDHHC8 (zinc finger DHHC-type palmitoyltransferase 8)
- SPTLC3 (serine palmitoyltransferase long chain base subunit 3)
- MBOAT1 (membrane bound O-acyltransferase domain containing 1)
- ALAS2 (5'-aminolevulinate synthase 2)
- SPTLC2 (serine palmitoyltransferase long chain base subunit 2)
- PAFAH1B2 (platelet activating factor acetylhydrolase 1b catalytic subunit 2)
- DLST (dihydrolipoamide S-succinyltransferase)
- SIRT6 (sirtuin 6)
- A0A3Q1M403
- TAF1 (TATA-box binding protein associated factor 1)
- SIRT3 (sirtuin 3)
- CERS5 (ceramide synthase 5)
- CERS4 (ceramide synthase 4)
- ZDHHC4 (zinc finger DHHC-type palmitoyltransferase 4)
- PNPLA2 (patatin like phospholipase domain containing 2)
- CERS3 (ceramide synthase 3)
- KAT5 (lysine acetyltransferase 5)
- SPTLC1 (serine palmitoyltransferase long chain base subunit 1)
- KAT7 (lysine acetyltransferase 7)
- MEAF6 (MYST/Esa1 associated factor 6)
- ZDHHC18 (zinc finger DHHC-type palmitoyltransferase 18)
- PNPLA3 (patatin like domain 3, 1-acylglycerol-3-phosphate O-acyltransferase)
- KAT8 (lysine acetyltransferase 8)
- PAFAH2 (platelet activating factor acetylhydrolase 2)
- MCAT (malonyl-CoA-acyl carrier protein transacylase)
- LOC100297709 (patatin-like phospholipase domain containing 3)
- ZDHHC14 (zinc finger DHHC-type palmitoyltransferase 14)
- KAT6B (lysine acetyltransferase 6B)
- AGPAT2 (1-acylglycerol-3-phosphate O-acyltransferase 2)
- ESCO1 (establishment of sister chromatid cohesion N-acetyltransferase 1)
- ZDHHC23 (zinc finger DHHC-type palmitoyltransferase 23)
- ING3 (inhibitor of growth family member 3)
- G3X756
- CERS6 (ceramide synthase 6)
- NCOA1 (nuclear receptor coactivator 1)
- TAF9 (TATA-box binding protein associated factor 9)
- AGPAT4 (1-acylglycerol-3-phosphate O-acyltransferase 4)
- CASD1 (CAS1 domain containing 1)
- CERS2 (ceramide synthase 2)
- CPT1A (carnitine palmitoyltransferase 1A)
- GCAT (glycine C-acetyltransferase)
- GTF2B (general transcription factor IIB)
- DLAT (dihydrolipoamide S-acetyltransferase)
- YKT6 (YKT6 v-SNARE homolog)
- ZDHHC6 (zinc finger DHHC-type palmitoyltransferase 6)
- TGM2 (transglutaminase 2)
- ABHD4 (abhydrolase domain containing 4, N-acyl phospholipase B)
- ING4 (inhibitor of growth family member 4)
- CROT (carnitine O-octanoyltransferase)
- ACSM4 (acyl-CoA synthetase medium chain family member 4)
- ZDHHC16 (zinc finger DHHC-type palmitoyltransferase 16)
- ZDHHC9 (zinc finger DHHC-type palmitoyltransferase 9)
- ALAS1 (5'-aminolevulinate synthase 1)
- GTF3C4 (general transcription factor IIIC subunit 4)
- HAT1 (histone acetyltransferase 1)
- ABHD5 (abhydrolase domain containing 5, lysophosphatidic acid acyltransferase)
- CLOCK (clock circadian regulator)
- CRAT (carnitine O-acetyltransferase)
- AGPAT3 (1-acylglycerol-3-phosphate O-acyltransferase 3)
- ELOVL5 (ELOVL fatty acid elongase 5)
- NAA15 (N-alpha-acetyltransferase 15, NatA auxiliary subunit)
- ZDHHC13 (zinc finger DHHC-type palmitoyltransferase 13)
- SIRT7 (sirtuin 7)
- ZDHHC3 (zinc finger DHHC-type palmitoyltransferase 3)
- E1BBK7
- ZDHHC5 (zinc finger DHHC-type palmitoyltransferase 5)
- ELOVL4 (ELOVL fatty acid elongase 4)
- MCM3AP (minichromosome maintenance complex component 3 associated protein)
- ABHD8 (abhydrolase domain containing 8)
- PIGW (phosphatidylinositol glycan anchor biosynthesis class W)
- BRPF1 (bromodomain and PHD finger containing 1)
- CERS1 (ceramide synthase 1)
- AGPAT1 (1-acylglycerol-3-phosphate O-acyltransferase 1)
- NMT1 (N-myristoyltransferase 1)
- ZDHHC1 (zinc finger DHHC-type containing 1)
- NMT2 (N-myristoyltransferase 2)
- BRPF3 (bromodomain and PHD finger containing 3)
- SIRT5 (sirtuin 5)
- BLOC1S1 (biogenesis of lysosomal organelles complex 1 subunit 1)
- FASN (fatty acid synthase)
- ELOVL3 (ELOVL fatty acid elongase 3)
- CLN5 (CLN5 intracellular trafficking protein)
- PAFAH1B3 (platelet activating factor acetylhydrolase 1b catalytic subunit 3)
- ZDHHC2 (zinc finger DHHC-type palmitoyltransferase 2)
- NAT1 (N-acetyltransferase 1 (arylamine N-acetyltransferase))
- ZDHHC19 (zinc finger DHHC-type palmitoyltransferase 19)
- SPTSSA (serine palmitoyltransferase small subunit A)
- SPTSSB (serine palmitoyltransferase small subunit B)
- ACSM1 (acyl-CoA synthetase medium chain family member 1)
- CPT2 (carnitine palmitoyltransferase 2)
- ABHD14B (abhydrolase domain containing 14B)
- NCOA3 (nuclear receptor coactivator 3)
- SIRT4 (sirtuin 4)
- ZDHHC24 (zinc finger DHHC-type containing 24)
- PHF10 (PHD finger protein 10)
- ZDHHC21 (zinc finger DHHC-type palmitoyltransferase 21)
- CHAT (choline O-acetyltransferase)
- ZDHHC12 (zinc finger DHHC-type palmitoyltransferase 12)
- CREBBP (CREB binding protein)
- CPT1B (carnitine palmitoyltransferase 1B)
- ZDHHC17 (zinc finger DHHC-type palmitoyltransferase 17)
- PDHX (pyruvate dehydrogenase complex component X)
- SIRT1 (sirtuin 1)
- ATAT1 (alpha tubulin acetyltransferase 1)
- ATF2 (activating transcription factor 2)
- ZDHHC20 (zinc finger DHHC-type palmitoyltransferase 20)
- LIPT2 (lipoyl(octanoyl) transferase 2)
- GLUL (glutamate-ammonia ligase)
- LPCAT3 (lysophosphatidylcholine acyltransferase 3)
- PORCN (porcupine O-acyltransferase)
- A0ABI0P1I9
- ZDHHC15 (zinc finger DHHC-type palmitoyltransferase 15)
- LCLAT1 (lysocardiolipin acyltransferase 1)
- LPGAT1 (lysophosphatidylglycerol acyltransferase 1)
- JADE1 (jade family PHD finger 1)
- ELOVL7 (ELOVL fatty acid elongase 7)
- EP300 (E1A binding protein p300)
